# AATK-AS1

Organism: Homo sapiens
Source: miEAA, NPInter precursor

microRNAs (3):
hsa-mir-107, hsa-mir-150, hsa-mir-6807
